Disease: CONGENITAL HEART DEFECTS, MULTIPLE TYPES, 1, X-LINKED
Species: Homo sapiens
Database: DisGeNET, all sources
UMLS: C3151867
Class: Disease or Syndrome

Score 0.3 or more (1):
ZIC3

Score 0.1 to 0.3 (29):
- ACVR2B (activin A receptor type 2B)
- AP1B1 (adaptor related protein complex 1 subunit beta 1)
- DNAH5 (dynein axonemal heavy chain 5)
- MEGF8 (multiple EGF like domains 8)
- PCSK5 (proprotein convertase subtilisin/kexin type 5)
- RFX3 (regulatory factor X3)
- DNAH11 (dynein axonemal heavy chain 11)
- FOXH1 (forkhead box H1)
- SLIT2 (slit guidance ligand 2)
- DNAI1 (dynein axonemal intermediate chain 1)
- ODAD2 (outer dynein arm docking complex subunit 2)
- CFC1 (cryptic, EGF-CFC family member 1)
- CC2D2A (coiled-coil and C2 domain containing 2A)
- CPLANE2 (ciliogenesis and planar polarity effector complex subunit 2)
- BICC1 (BicC family RNA binding protein 1)
- IFT74 (intraflagellar transport 74)
- CEP290 (centrosomal protein 290)
- TMEM67 (transmembrane protein 67)
- DRC1 (dynein regulatory complex subunit 1)
- MMP21 (matrix metallopeptidase 21)
- CIROZ (ciliated left-right organizer protein containing ZP-N domains)
- ANKS6 (ankyrin repeat and sterile alpha motif domain containing 6)
- TBC1D32 (TBC1 domain family member 32)
- WDR62 (WD repeat domain 62)
- DEMA1 (DPM1 ER membrane anchor 1)
- CCDC39 (coiled-coil domain 39 molecular ruler complex subunit)
- DNAAF3 (dynein axonemal assembly factor 3)
- CFC1B (cryptic, EGF-CFC family member 1B)
- MAML3 (mastermind like transcriptional coactivator 3)
